Organism: Gallus gallus
Source: Gene Ontology annotations
Aspect: biological process
Evidence codes: ISS sequence or structural similarity

Genes annotated directly (1):
- SLC38A2 (solute carrier family 38 member 2): involved in, ISS

GO term: regulation of glutamate secretion, neurotransmission
Any process that modulates the frequency, rate or extent of glutamate secretion, neurotransmission.
Identifier: GO:1903294
Parent terms: is a regulation of glutamate secretion; is a regulation of neurotransmitter secretion; is a regulation of synaptic transmission, glutamatergic
Regulates: regulates glutamate secretion, neurotransmission
